Relations of Homo sapiens VSTM4 in curated interaction databases, through Pathway Commons

VSTM4 interacts with CYSRT1 (IntAct/BioGRID) [PMID 32296183]; DDX39A (BioGRID) [PMID 32393512]; FKBP7 (IntAct/BioGRID) [PMID 32296183]; KRTAP1-1 (IntAct/BioGRID) [PMID 32296183]; KRTAP1-3 (IntAct/BioGRID) [PMID 32296183]; KRTAP12-3 (IntAct/BioGRID) [PMID 32296183]; KRTAP6-3 (BioGRID) [PMID 32296183]; LBR (IntAct/BioGRID) [PMID 30021884]; MDFI (IntAct/BioGRID) [PMID 32296183]; PPP1CC (IntAct/BioGRID) [PMID 21382349]; STX1A (IntAct/BioGRID) [PMID 32296183]; TGM1 (IntAct/BioGRID) [PMID 32296183].